# resistance to chemicals: decreased (anidulafungin)

Organism: Nakaseomyces glabratus CBS 138
Source: Candida Genome Database phenotype annotations

Genes whose perturbation gives this phenotype (3):
- ADA2 (chromatin-binding transcription regulator ADA2): null, homozygous diploid, classical genetics PMID:29311082
- CNA1: null, haploid, classical genetics PMID:22690377
- CNB1 (calcineurin regulatory subunit B): null, haploid, classical genetics PMID:22690377

Parent terms: is a resistance to chemicals: decreased
